myeloid dendritic cell activation
Homo sapiens, Gene Ontology annotations

The change in morphology and behavior of a dendritic cell resulting from exposure to a cytokine, chemokine, cellular ligand, or soluble factor.

Identifier: GO:0001773
Parent terms: is a myeloid leukocyte activation
Child terms with annotated genes: myeloid dendritic cell activation involved in immune response (3); myeloid dendritic cell differentiation (10)
Aspect: biological process
Evidence codes: IEA electronic annotation; IMP mutant phenotype; ISS sequence or structural similarity

Genes annotated directly (2):
- HMGB1 (high mobility group box 1): involved in, ISS; IEA
- PYCARD (PYD and CARD domain containing): involved in, IMP PMID:22732093; IEA

Further genes annotated to more specific terms (12):
- BATF (basic leucine zipper ATF-like transcription factor)
- BATF2 (basic leucine zipper ATF-like transcription factor 2)
- BATF3 (basic leucine zipper ATF-like transcription factor 3)
- CAMK4 (calcium/calmodulin dependent protein kinase IV)
- CSF2 (colony stimulating factor 2)
- DCSTAMP (dendrocyte expressed seven transmembrane protein)
- DHRS2 (dehydrogenase/reductase 2)
- DOCK2 (dedicator of cytokinesis 2)
- IL4 (interleukin 4)
- SLAMF1 (signaling lymphocytic activation molecule family member 1)
- TGFBR2 (transforming growth factor beta receptor 2)
- UBD (ubiquitin like modifier D)
